Tpm1
Rattus norvegicus, miEAA, miRTarBase mature

microRNAs (4):
rno-miR-21-5p, rno-miR-293-5p, rno-miR-29c-3p, rno-miR-338-3p
